Organism: Caenorhabditis elegans
Source: WormBase anatomy annotations

Genes expressed here (8):
- ten-1 (EGF-like domain-containing protein;Teneurin-1;Tox-GHH domain-containing protein): WBPaper00025239
- egl-18 (Putative transcription factor egl-18): WBPaper00004833
- myrf-2 (Myelin regulatory factor homolog 2, N-terminal): WBPaper00040986
- nhr-49 (NR LBD domain-containing protein;Nuclear hormone receptor family member nhr-49): WBPaper00040986
- zip-8 (bZIP transcription factor 8): WBPaper00040986
- hcp-3 (Histone H3-like centromeric protein hcp-3): uncertain, WBPaper00005281
- elt-6 (Transcription factor elt-6): WBPaper00004833
- nhr-2 (Nuclear hormone receptor family member nhr-2): uncertain, WBPaper00002779

Genes expressed here: enriched, WBPaper00061340 (299):
aagr-3, adal-1, aph-2, arl-5, arrd-14, atz-1, B0222.10, B0281.5, B0285.3, B0432.8, bath-10, bath-44, bra-1, brd-1, bub-1, C01A2.1, C03C10.2, C03C10.5, C05D9.7, C06B8.7, C06E1.1, C06E7.4, C08B11.9, C08F1.10, C08F1.6,
C09G4.4, C16B8.4, C24H12.1, C24H12.2, C30G12.6, C32B5.18, C33D9.13, C35E7.5, C39B5.2, C40A11.2, C40A11.4, C40A11.6, C41D11.9, C43D7.8, C46C11.4, C48D1.1, C49F5.6, capg-1, cav-1, ccep-135, cdc-25.2, cdc-7, cdh-3, cdt-1, cec-4,
ced-3, ced-8, ceh-27, ceh-30, ceh-62, ces-1, citk-1, citk-2, cks-1, clec-1, cnd-1, cnt-2, col-111, col-118, col-99, cpf-1, cutl-16, cutl-3, cya-1, cyk-4, del-4, dgn-1, dog-1, dpy-28, duxl-1,
EEED8.15, efn-2, egl-46, elks-1, emb-27, enee-1, eyg-1, F08D12.4, F12E12.1, F15A4.2, F22B8.7, F35D2.3, F40F11.3, F40G9.15, F40G9.6, F42A6.6, F48B9.8, F48E3.6, F55C9.15, F55C9.3, F56A8.4, F57G12.1, F58H1.7, fbxb-100, fbxb-102,
fbxb-106, fbxb-107, fbxb-108, fbxb-111, fbxb-35, fbxb-37, fbxb-41, fbxb-45, fbxb-57, fbxb-63, fbxb-66, fbxb-67, fbxb-78, fbxb-8, fbxb-88, fbxb-93, fbxc-19, fbxc-25, fbxc-37, fbxc-39, fbxc-40, fezf-1, fkh-2, flh-1, flh-3,
fmi-1, fsn-1, fubl-1, gcna-1, gem-4, gogo-1, gpa-9, gsox-1, H09G03.1, H35N09.2, haf-6, hcp-4, hcp-6, hex-2, hil-2, hil-3, his-2, his-24, his-25, his-34, his-39, his-60, his-67, his-72, hmg-1.1,
hmg-1.2, hrpa-1, hsr-9, htz-1, icp-1, ify-1, igcm-3, igcm-4, inpp-5K, inx-2, inx-3, jmjd-3.2, K01A6.5, K04G2.10, K11G9.5, kin-10, kin-34, knl-2, let-23, let-418, lim-6, lipl-7, lsm-5, lsy-2, ltd-1,
madd-2, met-1, metl-2, mis-12, mix-1, mnk-1, mnr-1, mob-2, mrp-5, ndc-80, nish-1, nop-1, npp-26, pab-2, pigt-1, pis-1, pole-2, pole-4, pph-6, ppm-1.D, ptrg-1, R04A9.7, R04A9.9, R07E4.5, rba-1,
ref-2, rnr-2, rsa-1, rsa-2, rsd-6, sas-1, sas-5, sas-7, sdz-14, set-21, set-3, sgo-1, skp-1, smc-4, smc-5, smrn-1, smu-1, smu-2, snrp-40.1, sop-2, spd-1, spgt-1, spi-2, srr-2, srw-14,
ssup-72, sto-1, suf-1, sws-1, swsn-9, sys-1, T02C1.1, T02C1.2, T04D1.2, T04H1.5, T11B7.2, T16A1.10, T22B7.4, T24B8.4, T25B9.3, T25E12.6, T26C12.3, T27A1.2, T28B8.1, T28C6.11, T28C6.5, tba-1, tcl-2, thk-1, tiam-1,
tol-1, tsg-101, ugt-50, unc-33, unc-6, unc-75, usp-48, vab-2, vang-1, vit-1, W03H9.2, W04A8.1, W04A8.3, W04C9.4, W10D9.1, wars-1, Y106G6D.1, Y119D3B.14, Y17G7B.21, Y17G9B.11, Y17G9B.2, Y18H1A.2, Y37A1A.4, Y37E3.30, Y43F8B.7,
Y45G5AM.7, Y46G5A.8, Y47D3A.1, Y47G6A.31, Y47G6A.32, Y47H9C.8, Y48B6A.10, Y48G1C.8, Y50D4A.1, Y51H4A.1, Y51H7C.15, Y52B11A.19, Y54F10AM.6, Y54G9A.9, Y71F9AL.6, Y71F9AL.7, Y75B8A.18, Y82E9BR.17, Y94H6A.3, Y95D11A.3, zip-7, zipt-3, ZK524.4, ztf-11

Structure: ABprpapapa
embryonic cell
Identifier: WBbt:0006487
Parent terms: is a embryonic cell
